Set: radial
Species: Homo sapiens
Database: Harmonizome dataset GeneRIF Biological Term Annotations
Set type: biological term
Association: gene-biological term associations from literature-supported statements describing functions of genes
Measurement: association by literature curation

Genes (82):
- APOE (apolipoprotein E)
- APP (amyloid beta precursor protein)
- BDNF (brain derived neurotrophic factor)
- BRAF (B-Raf proto-oncogene, serine/threonine kinase)
- CCDC141 (coiled-coil domain containing 141)
- CCDC39 (coiled-coil domain 39 molecular ruler complex subunit)
- CCDC40 (coiled-coil domain 40 molecular ruler complex subunit)
- CD9 (CD9 molecule)
- CDH1 (cadherin 1)
- CDH2 (cadherin 2)
- CDKN1A (cyclin dependent kinase inhibitor 1A)
- DAPK2 (death associated protein kinase 2)
- DCX (doublecortin)
- DISC1 (DISC1 scaffold protein)
- EPB41 (erythrocyte membrane protein band 4.1)
- FABP7 (fatty acid binding protein 7)
- FGF2 (fibroblast growth factor 2)
- FGF3 (fibroblast growth factor 3)
- FGFR1 (fibroblast growth factor receptor 1)
- FGFR2 (fibroblast growth factor receptor 2)
- FLNA (filamin A)
- FLT1 (fms related receptor tyrosine kinase 1)
- FOXP3 (forkhead box P3)
- GC (GC vitamin D binding protein)
- GJA1 (gap junction protein alpha 1)
- HGF (hepatocyte growth factor)
- HMBS (hydroxymethylbilane synthase)
- ID1 (inhibitor of DNA binding 1)
- IL10 (interleukin 10)
- ING2 (inhibitor of growth family member 2)
- IRAK1 (interleukin 1 receptor associated kinase 1)
- KRT18 (keratin 18)
- KRT8 (keratin 8)
- LGALS1 (galectin 1)
- LRP12 (LDL receptor related protein 12)
- MAP4 (microtubule associated protein 4)
- MAPK1 (mitogen-activated protein kinase 1)
- MAPK3 (mitogen-activated protein kinase 3)
- MAPRE2 (microtubule associated protein RP/EB family member 2)
- MAPT (microtubule associated protein tau)
- MIA (MIA SH3 domain containing)
- MLH1 (mutL homolog 1)
- MMP7 (matrix metallopeptidase 7)
- MSH2 (mutS homolog 2)
- MTOR (mechanistic target of rapamycin kinase)
- NOS3 (nitric oxide synthase 3)
- NOTCH1 (notch receptor 1)
- NPPB (natriuretic peptide B)
- NRAS (NRAS proto-oncogene, GTPase)
- P2RX7 (purinergic receptor P2X 7)
- PAFAH1B1 (platelet activating factor acetylhydrolase 1b regulatory subunit 1)
- PAX6 (paired box 6)
- PDGFD (platelet derived growth factor D)
- PDGFRB (platelet derived growth factor receptor beta)
- PIK3CA (phosphatidylinositol-4,5-bisphosphate 3-kinase catalytic subunit alpha)
- PLCD3 (phospholipase C delta 3)
- PRKG1 (protein kinase cGMP-dependent 1)
- PSMD1 (proteasome 26S subunit, non-ATPase 1)
- PTPN11 (protein tyrosine phosphatase non-receptor type 11)
- RELN (reelin)
- REST (RE1 silencing transcription factor)
- RSPH1 (radial spoke head component 1)
- RSPH3 (radial spoke head 3)
- S100A13 (S100 calcium binding protein A13)
- S100B (S100 calcium binding protein B)
- SCN9A (sodium voltage-gated channel alpha subunit 9)
- SH3GL2 (SH3 domain containing GRB2 like 2, endophilin A1)
- SHH (sonic hedgehog signaling molecule)
- SHOX (SHOX homeobox)
- SLC16A1 (solute carrier family 16 member 1)
- SLC4A7 (solute carrier family 4 member 7)
- SLC9A1 (solute carrier family 9 member A1)
- SLK (STE20 like kinase)
- SOX4 (SRY-box transcription factor 4)
- SPARC (secreted protein acidic and cysteine rich)
- SPARCL1 (SPARC like 1)
- TANK (TRAF family member associated NFKB activator)
- TBX2 (T-box transcription factor 2)
- TBX3 (T-box transcription factor 3)
- TGFB1 (transforming growth factor beta 1)
- TRNP1 (TMF1 regulated nuclear protein 1)
- VWF (von Willebrand factor)
